oxidoreductase activity, acting on the CH-NH2 group of donors
Dictyostelium discoideum, Gene Ontology annotations

Catalysis of an oxidation-reduction (redox) reaction in which a CH-NH2 group acts as a hydrogen or electron donor and reduces a hydrogen or electron acceptor.

Identifier: GO:0016638
Parent terms: is a oxidoreductase activity
Child terms with annotated genes: oxidoreductase activity, acting on the CH-NH2 group of donors, NAD or NADP as acceptor (2); oxidoreductase activity, acting on the CH-NH2 group of donors, oxygen as acceptor (14); oxidoreductase activity, acting on the CH-NH2 group of donors, disulfide as acceptor (1)
Aspect: molecular function
Evidence codes: IEA electronic annotation

Genes annotated directly (1):
- DDB_G0278107 (pyridoxamine-5'-phosphate:oxygen oxidoreductase): enables, IEA

Further genes annotated to more specific terms (16):
DDB_G0271472 DDB_G0271476 DDB_G0287411 DDB_G0291301 DDB_G0293662 ddo-1 ddo-2 gcvP glud1 glud2 maoA maoB-1 maoB-2 maoC-1 maoC-2 maoD
